# regulation of nodal signaling pathway

Organism: Rattus norvegicus
Source: Gene Ontology annotations
Aspect: biological process
Evidence codes: ISO sequence orthology

Any process that modulates the frequency, rate or extent of nodal signaling pathway.

Genes annotated directly (1):
- Dmrt1 (doublesex and mab-3 related transcription factor 1): acts upstream of or within, ISO

Shown not to apply (1):
- Dact1 (dishevelled-binding antagonist of beta-catenin 1): involved in, ISO

Further genes annotated to more specific terms (2):
Dact2, Lefty1

Identifier: GO:1900107
Synonyms: regulation of nodal signaling; regulation of nodal signalling pathway
Parent terms: is a regulation of activin receptor signaling pathway
Regulates: regulates nodal signaling pathway
Child terms with annotated genes: negative regulation of nodal signaling pathway (2)
